Bcl2
Mus musculus, miEAA, miRTarBase mature

microRNAs (23):
mmu-miR-1187, mmu-miR-15a-5p, mmu-miR-16-5p, mmu-miR-181a-5p, mmu-miR-1904, mmu-miR-195a-5p, mmu-miR-204-5p, mmu-miR-210-3p, mmu-miR-3098-3p, mmu-miR-3105-3p, mmu-miR-340-5p, mmu-miR-34a-5p, mmu-miR-429-3p, mmu-miR-449a-5p, mmu-miR-466a-5p, mmu-miR-466d-5p, mmu-miR-466e-5p, mmu-miR-466i-5p, mmu-miR-466k, mmu-miR-466l-5p, mmu-miR-466p-5p, mmu-miR-497a-5p, mmu-miR-503-5p
